phosphatidylcholine-retinol O-acyltransferase activity
Gallus gallus, Gene Ontology annotations

Catalysis of the reaction: a 1,2-diacyl-sn-glycero-3-phosphocholine + all-trans-retinol--[retinol-binding protein] = a 2-acyl-sn-glycero-3-phosphocholine + an all-trans-retinyl ester + apo--[retinol-binding protein]. Recognizes the substrate both in free form and when bound to cellular-retinol-binding-protein, but has higher affinity for the bound form.

Identifier: GO:0047173
Parent terms: is a acyltransferase activity, transferring groups other than amino-acyl groups
Aspect: molecular function
Evidence codes: IBA biological aspect of ancestor; IEA electronic annotation

Genes annotated directly (1):
- LRAT (lecithin retinol acyltransferase (phosphatidylcholine--retinol O-acyltransferase)): enables, IEA; IBA
